Disease: galactose epimerase deficiency
Species: Xenopus laevis
Database: Alliance of Genome Resources disease annotations
Description: A galactosemia that has material basis in homozygous or compound heterozygous mutation in the GALE gene on chromosome 1p36.11.
Identifier: DOID:0111458
Synonyms: epimerase deficiency galactosemia; epimerase deficiency galactosemias; GALAC3; galactose epimerase deficiencies; Galactosemia 3; Galactosemia III
Parent terms: is a autosomal recessive disease; is a galactosemia
Evidence codes: IEA electronic annotation

Associated genes (2):
- gale.L (UDP-galactose-4-epimerase L homeolog): implicated via orthology, IEA based on GALE (Hsa)
- gale.S (UDP-galactose-4-epimerase S homeolog): implicated via orthology, IEA based on GALE (Hsa)
